negative regulation of inflammatory response
Xenopus laevis, Gene Ontology annotations

Any process that stops, prevents, or reduces the frequency, rate or extent of the inflammatory response.

Identifier: GO:0050728
Synonyms: anti-inflammatory response; down regulation of inflammatory response; down-regulation of inflammatory response; downregulation of inflammatory response
Parent terms: is a negative regulation of defense response; is a negative regulation of response to external stimulus; is a regulation of inflammatory response
Regulates: negatively regulates inflammatory response
Child terms with annotated genes: negative regulation of inflammatory response to wounding (2)
Aspect: biological process
Evidence codes: ISS sequence or structural similarity

Genes annotated directly: acts upstream of or within, ISS (4):
fxr1.L fxr1.S macir.L metrnl.L

Further genes annotated to more specific terms (2):
- extl3.L (exostosin like glycosyltransferase 3 L homeolog)
- extl3.S (exostosin like glycosyltransferase 3 S homeolog)
